mmu-miR-6944-3p
Mus musculus, DIANA-TarBase v9

Targets supported by HITS-CLIP (3):
Rbm5, Armcx4, Men1
